# relaxation of skeletal muscle

Organism: Sus scrofa
Source: Gene Ontology annotations
Aspect: biological process
Evidence codes: IBA biological aspect of ancestor; IEA electronic annotation

A process in which the extent of skeletal muscle tissue contraction is reduced. Muscle relaxation involves the removal of calcium from the cytoplasm to the sarcoplasmic reticulum lumen through the action of Ca2+ ATPases.

Genes annotated directly (2):
- KBTBD13 (kelch repeat and BTB domain containing 13): involved in, IBA
- KCNJ2 (potassium inwardly rectifying channel subfamily J member 2): involved in, IEA

Identifier: GO:0090076
Parent terms: is a relaxation of muscle
